Organism: Homo sapiens
Source: Harmonizome dataset TargetScan Predicted Nonconserved microRNA Targets
Set type: microRNA
Association: target gene-microRNA associations predicted using nonconserved miRNA seed sequences
Measurement: association by computational motif search

Genes (45):
OSBPL8 GCG KDM4C MRGPRX2 DAZ4 DAZ1 DAZ2 DAZ3 ARL15 HPS5 SPTA1 PLA2G5 TOMM7 HIP1R MLH1 USP42 KCNH1 ABCB10 SMLR1 PON1 UBE2D2 PARP9 MTA1 CHCHD4 ZCCHC14
CWF19L2 TMEM47 ZFHX4 FSHR TMEM87B DMAC1 LRCH2 CHMP2B LPCAT1 MAPK9 BMPR2 CER1 RAD21 MDM4 TTPA CCT8L2 BRMS1L CRKL RFFL PTPN3

Gene set: hsa-miR-3669
Link: http://www.targetscan.org/cgi-bin/targetscan/vert_70/targetscan.cgi?mirg=hsa-miR-3669
